# march2

Organism: Homo sapiens
Source: Harmonizome dataset GeneRIF Biological Term Annotations
Set type: biological term
Association: gene-biological term associations from literature-supported statements describing functions of genes
Measurement: association by literature curation

membrane-associated ring finger (C3HC4) 2, E3 ubiquitin protein ligase. MARCH2 is a member of the MARCH family of membrane-bound E3 ubiquitin ligases (EC 6.3.2.19). MARCH enzymes add ubiquitin (see MIM 191339) to target lysines in substrate proteins, thereby signaling their vesicular transport between membrane compartments. MARCH2 reduces surface accumulation of several glycoproteins and appears to regulate early endosome-to-trans-Golgi network (TGN) trafficking (Bartee et al., 2004 [PubMed 14722266]; Nakamura et al., 2005 [PubMed 15689499]).[supplied by OMIM, Mar 2010] (NCBI Entrez Gene Database, 51257)

Genes (5):
MARCHF2, CFTR, GOPC, DLG1, STX6
